prmt1
Homo sapiens, Harmonizome dataset GeneRIF Biological Term Annotations

protein arginine methyltransferase 1. This gene encodes a member of the protein arginine N-methyltransferase (PRMT) family. Post-translational modification of target proteins by PRMTs plays an important regulatory role in many biological processes, whereby PRMTs methylate arginine residues by transferring methyl groups from S-adenosyl-L-methionine to terminal guanidino nitrogen atoms. The encoded protein is a type I PRMT and is responsible for the majority of cellular arginine methylation activity. Increased expression of this gene may play a role in many types of cancer. Alternatively spliced transcript variants encoding multiple isoforms have been observed for this gene, and a pseudogene of this gene is located on the long arm of chromosome 5. [provided by RefSeq, Dec 2011] (NCBI Entrez Gene Database, 3276)

Set type: biological term
Association: gene-biological term associations from literature-supported statements describing functions of genes
Measurement: association by literature curation

Genes (40):
- HNRNPK (heterogeneous nuclear ribonucleoprotein K)
- HNRNPU (heterogeneous nuclear ribonucleoprotein U)
- TP53BP1 (tumor protein p53 binding protein 1)
- RUNX1 (RUNX family transcription factor 1)
- SERBP1 (SERPINE1 mRNA binding protein 1)
- HNF4A (hepatocyte nuclear factor 4 alpha)
- AXIN1 (axin 1)
- IL4 (interleukin 4)
- FUS (FUS DNA/RNA binding protein)
- PRMT5 (protein arginine methyltransferase 5)
- EPAS1 (endothelial PAS domain protein 1)
- PRMT3 (protein arginine methyltransferase 3)
- BIRC5 (baculoviral IAP repeat containing 5)
- HIF1A (hypoxia inducible factor 1 subunit alpha)
- PRMT8 (protein arginine methyltransferase 8)
- JUN (Jun proto-oncogene, AP-1 transcription factor subunit)
- FOXO1 (forkhead box O1)
- HMGA1 (high mobility group AT-hook 1)
- SET (SET nuclear proto-oncogene)
- TAF15 (TATA-box binding protein associated factor 15)
- PRMT6 (protein arginine methyltransferase 6)
- MAP3K5 (mitogen-activated protein kinase kinase kinase 5)
- PRMT2 (protein arginine methyltransferase 2)
- SRSF1 (serine and arginine rich splicing factor 1)
- TFF1 (trefoil factor 1)
- FTL (ferritin light chain)
- PRMT1 (protein arginine methyltransferase 1)
- RUNX1T1 (RUNX1 partner transcriptional co-repressor 1)
- LSM14A (LSM14A mRNA processing body assembly factor)
- SIN3A (SIN3 transcription regulator family member A)
- MAPK14 (mitogen-activated protein kinase 14)
- NFE2L2 (NFE2 like bZIP transcription factor 2)
- NR1I2 (nuclear receptor subfamily 1 group I member 2)
- CHTOP (chromatin target of PRMT1)
- PPARGC1A (PPARG coactivator 1 alpha)
- ASH2L (ASH2 like, histone lysine methyltransferase complex subunit)
- CARM1 (coactivator associated arginine methyltransferase 1)
- RNF187 (ring finger protein 187)
- HBG2 (hemoglobin subunit gamma 2)
- HABP4 (hyaluronan binding protein 4)
